# global gene silencing by mRNA cleavage

Organism: Escherichia coli K-12
Source: Gene Ontology annotations
Aspect: biological process
Evidence codes: IBA biological aspect of ancestor; IDA direct assay

A posttranscriptional gene silencing pathway that involves the cleavage of mRNAs in a non-gene-specific manner.

Genes annotated directly (1):
- yoeB (ribosome-dependent mRNA interferase toxin YoeB): involved in, IDA PMID:15009896; IBA

Identifier: GO:0098795
Parent terms: is a post-transcriptional gene silencing
